Organism: Xenopus laevis
Source: Alliance of Genome Resources disease annotations
Evidence codes: IEA electronic annotation

Associated genes (2):
- plod3.L (procollagen-lysine, 2-oxoglutarate 5-dioxygenase 3 L homeolog): implicated via orthology, IEA based on PLOD3 (Hsa)
- plod3.S (procollagen-lysine, 2-oxoglutarate 5-dioxygenase 3 S homeolog): implicated via orthology, IEA based on PLOD3 (Hsa)

Disease: BCARD syndrome
A connective tissue disease characterized by bone abnormalities, including low bone mineral density, scoliosis, contractures of the fingers and other joints, prominent knees, and rare pathologic fractures; cataract and other ocular abnormalities, including high myopia, optically empty vitreous, and risk for retinal detachment; risk of arterial rupture due to vascular aneurysm or dissection; and sensorineural deafness that has material basis in homozygous or compound heterozygous mutation in the PLOD3 gene on chromosome 7q22.
Identifier: DOID:0061197
Synonyms: BCARD; BONE ABNORMALITIES, CATARACT, ARTERIAL RUPTURE, AND DEAFNESS; bone fragility with contractures, arterial rupture, and deafness; LH3 Deficiency; Lysyl Hydroxylase 3 Deficiency; PLOD3-RELATED CONDITION
Parent terms: is a autosomal recessive disease; is a connective tissue disease; is a Contracture; is a Spontaneous Rupture
